# viral infectious disease

Organism: Danio rerio
Source: Alliance of Genome Resources disease annotations
Further genes annotated only to more specific terms: 585
Evidence codes: IEA electronic annotation

A disease by infectious agent that results in infection, has material basis in Viruses.

Associated genes (62):
- adam19a (ADAM metallopeptidase domain 19a): implicated via orthology, IEA based on ADAM33 (Hsa)
- aicda (activation induced cytidine deaminase): marker via orthology, IEA based on AICDA (Hsa)
- bcl2a (BCL2 apoptosis regulator a): marker via orthology, IEA based on BCL2 (Hsa)
- bcl2b (BCL2 apoptosis regulator b): marker via orthology, IEA based on BCL2 (Hsa)
- bcl2l1 (BCL2 like 1): marker via orthology, IEA based on BCL2L1 (Hsa)
- c3a.1 (complement C3a, tandem duplicate 1): implicated via orthology, IEA based on C3 (Hsa)
- c3a.2 (complement C3a, tandem duplicate 2): implicated via orthology, IEA based on C3 (Hsa)
- c3a.3 (complement C3a, tandem duplicate 3): implicated via orthology, IEA based on C3 (Hsa)
- c3a.4 (complement C3a, tandem duplicate 4): implicated via orthology, IEA based on C3 (Hsa)
- c3a.6 (complement C3a, tandem duplicate 6): implicated via orthology, IEA based on C3 (Hsa)
- c3b.1 (complement C3b, tandem duplicate 1): implicated via orthology, IEA based on C3 (Hsa)
- c3b.2 (complement C3b, tandem duplicate 2): implicated via orthology, IEA based on C3 (Hsa)
- caspa (caspase a): marker via orthology, IEA based on CASP1 (Hsa)
- cat (catalase): marker via orthology, IEA based on CAT (Hsa)
- ccl35.1 (chemokine (C-C motif) ligand 35, duplicate 1): implicated via orthology, IEA based on CCL5 (Hsa) | marker via orthology, IEA based on CCL5 (Hsa)
- ccl35.2 (chemokine (C-C motif) ligand 35, duplicate 2): implicated via orthology, IEA based on CCL5 (Hsa) | marker via orthology, IEA based on CCL5 (Hsa)
- ccl38.1 (chemokine (C-C motif) ligand 38, duplicate 1): marker via orthology, IEA based on CCL7 (Hsa)
- ccl38.6 (chemokine (C-C motif) ligand 38, duplicate 6): marker via orthology, IEA based on CCL7 (Hsa)
- ccr11.1 (chemokine (C-C motif) receptor 11.1): marker via orthology, IEA based on CCR5 (Hsa)
- ccr2 (C-C motif chemokine receptor 2): marker via orthology, IEA based on CCR5 (Hsa), CX3CR1 (Hsa) | implicated via orthology, IEA based on CX3CR1 (Hsa)
- cebpb (CCAAT enhancer binding protein beta): implicated via orthology, IEA based on Cebpb (Mmu)
- cxcr3.1 (C-X-C motif chemokine receptor 3, tandem duplicate 1): marker via orthology, IEA based on CXCR3 (Hsa)
- cxcr3.2 (C-X-C motif chemokine receptor 3, tandem duplicate 2): marker via orthology, IEA based on CXCR3 (Hsa)
- cxcr3.3 (chemokine (C-X-C motif) receptor 3, tandem duplicate 3): marker via orthology, IEA based on CXCR3 (Hsa)
- dock8 (dedicator of cytokinesis 8): implicated via orthology, IEA based on DOCK8 (Hsa)
- ehmt1b (euchromatic histone lysine methyltransferase 1b): implicated via orthology, IEA based on G9a (Dme)
- ehmt2 (euchromatic histone lysine methyltransferase 2): implicated via orthology, IEA based on G9a (Dme)
- epx (eosinophil peroxidase): marker via orthology, IEA based on MPO (Hsa)
- gbgt1l1 (globoside alpha-1,3-N-acetylgalactosaminyltransferase 1, like 1): implicated via orthology, IEA based on ABO (Hsa)
- gbgt1l9 (globoside alpha-1,3-N-acetylgalactosaminyltransferase 1, like 9): implicated via orthology, IEA based on ABO (Hsa)
- gria1a (glutamate ionotropic receptor AMPA type subunit 1a): marker via orthology, IEA based on Gria1 (Rno)
- gria1b (glutamate ionotropic receptor AMPA type subunit 1b): marker via orthology, IEA based on Gria1 (Rno)
- grin2aa (glutamate ionotropic receptor NMDA type subunit 2A a): marker via orthology, IEA based on Grin2a (Rno)
- ifng1 (interferon gamma 1): marker via orthology, IEA based on Ifng (Rno)
- igf2r (insulin like growth factor 2 receptor): implicated via orthology, IEA based on Igf2r (Rno)
- il15 (interleukin 15): marker via orthology, IEA based on IL15 (Hsa)
- il17a/f1 (interleukin 17a/f1): implicated via orthology, IEA based on IL17A (Hsa)
- il17a/f3 (interleukin 17a/f3): implicated via orthology, IEA based on IL17A (Hsa)
- il1fma (interleukin-1 family member A): implicated via orthology, IEA based on IL1RN (Hsa)
- il1rl1 (interleukin 1 receptor-like 1): implicated via orthology, IEA based on IL1RL1 (Hsa)
- il2rb (interleukin 2 receptor subunit beta): marker via orthology, IEA based on IL2RB (Hsa)
- il4r.1 (interleukin 4 receptor, tandem duplicate 1): implicated via orthology, IEA based on IL4R (Hsa)
- il6 (interleukin 6 (interferon, beta 2)): marker via orthology, IEA based on IL6 (Hsa)
- im:7151449 (im:7151449): marker via orthology, IEA based on CD46 (Hsa)
- lyz (lysozyme): implicated via orthology, IEA based on CG8492 (Dme)
- mpx (myeloid-specific peroxidase): marker via orthology, IEA based on MPO (Hsa)
- muc5d (mucin 5d): marker via orthology, IEA based on MUC5AC (Hsa)
- nfkbiaa (nuclear factor of kappa light polypeptide gene enhancer in B-cells inhibitor, alpha a): implicated via orthology, IEA based on NFKBIA (Hsa)
- nfkbiab (nuclear factor of kappa light polypeptide gene enhancer in B-cells inhibitor, alpha b): implicated via orthology, IEA based on NFKBIA (Hsa)
- nos2a (nitric oxide synthase 2a, inducible): implicated via orthology, IEA based on NOS2 (Hsa)
- nos2b (nitric oxide synthase 2b, inducible): implicated via orthology, IEA based on NOS2 (Hsa)
- ormdl3 (ORMDL sphingolipid biosynthesis regulator 3): marker via orthology, IEA based on ORMDL3 (Hsa)
- postna (periostin, osteoblast specific factor a): marker via orthology, IEA based on POSTN (Hsa)
- postnb (periostin, osteoblast specific factor b): marker via orthology, IEA based on POSTN (Hsa)
- tlr4ba (toll-like receptor 4b, duplicate a): marker via orthology, IEA based on TLR4 (Hsa)
- tlr5a (toll-like receptor 5a): implicated via orthology, IEA based on TLR5 (Hsa)
- tlr5b (toll-like receptor 5b): implicated via orthology, IEA based on TLR5 (Hsa)
- tnfa (tumor necrosis factor a (TNF superfamily, member 2)): marker via orthology, IEA based on TNF (Hsa) | implicated via orthology, IEA based on TNF (Hsa)
- tnfb (tumor necrosis factor b (TNF superfamily, member 2)): marker via orthology, IEA based on TNF (Hsa) | implicated via orthology, IEA based on TNF (Hsa)
- ube2h (ubiquitin-conjugating enzyme E2H (UBC8 homolog, yeast)): implicated via orthology, IEA based on UbcE2H (Dme)
- vdra (vitamin D receptor a): implicated via orthology, IEA based on VDR (Hsa)
- vdrb (vitamin D receptor b): implicated via orthology, IEA based on VDR (Hsa)

Identifier: DOID:934
Synonyms: Viral Disease; viral diseases; Viral Infection; viral infections; Viral Infectious Diseases; Virus Disease
Parent terms: is a disease by infectious agent
Child terms with annotated genes: adult T-cell leukemia/lymphoma (14); immunodeficiency 31B (2); viral pneumonia (4); hand, foot and mouth disease (3); vestibular neuronitis (6); respiratory syncytial virus infectious disease (43); viral hepatitis (236); acute disseminated encephalomyelitis (9); chronic fatigue syndrome (22); viral exanthem (1); DNA Virus Infections (248); Viral Skin Diseases (58); Opportunistic Infections (118); RNA Virus Infections (422); Central Nervous System Viral Diseases (17); Sexually Transmitted Diseases (154); Slow Virus Diseases (30); Tumor Virus Infections (117); Viral Eye Infections (12); Arbovirus Infections (50)
